Kinase: MAP2K4 (mitogen-activated protein kinase kinase 4)
Organism: Homo sapiens
Source: KEA3, NetworKIN library
Content: substrates predicted by NetworKIN

Predicted substrates (126):
ADGRB3, ADGRL3, AGTR1, AKT1, AKT2, AKT3, ALB, ARRB1, ARRB2, ARRDC3, ATF2, AXIN1, BCAR1, BCL2, BIRC2, BRCA2, CASP3, CCDC85A, CCR5, CD40, CD40LG, CD82, CDC42, CFLAR, CRK,
CRKL, DAAM2, DAXX, DBF4, DUSP1, DUSP16, DVL2, EGFR, EPHA1, EPHA2, EPHA3, EPHA4, EPHA5, EPHA6, EPHA7, EPHA8, FADD, FAS, FLNA, FLNB, FLNC, FLT1, FOS, FOSL2, FPR1,
FYN, GLYR1, GRB2, GRIK2, GRK2, GRM3, HOXB2, HSPA4, HSPB1, JUN, KDR, MAP2K1, MAP2K3, MAP2K4, MAP2K6, MAP2K7, MAP3K1, MAP3K10, MAP3K11, MAP3K12, MAP3K14, MAP3K2, MAP3K20, MAP3K4, MAP3K5,
MAP3K7, MAP3K8, MAP4K2, MAPK1, MAPK10, MAPK12, MAPK13, MAPK14, MAPK3, MAPK8, MAPK8IP1, MAPK8IP2, MAPK8IP3, MAPK9, NFKBIA, NME1, NPHS1, PAK2, PAK4, PAK5, PAK6, PARP1, PIK3CA, POLDIP3, PPM1A,
PPP1R12A, PRKCD, PTEN, PTGS2, PTK2B, PXN, RAC2, RHOA, ROCK2, SH3RF1, SMAD2, SMAD4, SPAG9, SRC, STK24, STK25, STK3, STK31, TAB1, TAB3, TGM6, TP53, TRAF2, TRAF6, VEGFC,
ZHX2
